# nucleotide-sugar metabolic process

Organism: Escherichia coli K-12
Source: Gene Ontology annotations
Aspect: biological process
Evidence codes: IEA electronic annotation

The cellular chemical reactions and pathways involving nucleotide-sugars, any nucleotide-carbohydrate in which the distal phosphoric residue of a nucleoside 5'-diphosphate is in glycosidic linkage with a monosaccharide or monosaccharide derivative.

Genes annotated directly (3):
- galF (UTP:glucose-1-phosphate uridylyltransferase, low activity): involved in, IEA
- rfbB (dTDP-glucose 4,6-dehydratase 1): involved in, IEA
- rffG (dTDP-glucose 4,6-dehydratase 2): involved in, IEA

Further genes annotated to more specific terms (24):
- manA (mannose-6-phosphate isomerase)
- hldE (fused heptose 7-phosphate kinase/heptose 1-phosphate adenyltransferase)
- arnA (fused UDP-4-amino-4-deoxy-L-arabinose formyltransferase/UDP-glucuronate dehydrogenase)
- murA (UDP-N-acetylglucosamine 1-carboxyvinyltransferase)
- glmM (phosphoglucosamine mutase)
- nagB (glucosamine-6-phosphate deaminase)
- glmS (L-glutamine--D-fructose-6-phosphate aminotransferase)
- gmhB (D-glycero-beta-D-manno-heptose-1,7-bisphosphate 7-phosphatase)
- cpsB (mannose-1-phosphate guanylyltransferase)
- galU (UTP--glucose-1-phosphate uridylyltransferase)
- rfbD (dTDP-4-dehydrorhamnose reductase)
- rfbA (glucose-1-phosphate thymidylyltransferase 1)
- ugd (UDP-glucose 6-dehydrogenase)
- glmU (fused N-acetylglucosamine-1-phosphate uridyltransferase and glucosamine-1-phosphate acetyltransferase)
- rfaD (ADP-L-glycero-D-mannoheptose 6-epimerase)
- bcsA (cellulose synthase catalytic subunit)
- ydcK (putative acyltransferase YdcK)
- bcsB (cellulose synthase periplasmic subunit)
- kdsB (3-deoxy-manno-octulosonate cytidylyltransferase)
- gmd (GDP-mannose 4,6-dehydratase)
- cpsG (phosphomannomutase)
- rfbC (dTDP-4-dehydrorhamnose 3,5-epimerase)
- frlB (fructoselysine 6-phosphate deglycase)
- fcl (GDP-L-fucose synthase)

Identifier: GO:0009225
Synonyms: nucleotide-sugar metabolism
Parent terms: is a nucleoside phosphate metabolic process; is a carbohydrate derivative metabolic process
Child terms with annotated genes: UDP-alpha-D-glucose metabolic process (4); UDP-N-acetylglucosamine metabolic process (6); nucleotide-sugar biosynthetic process (22); UDP-N-acetylgalactosamine metabolic process (1); GDP-mannose metabolic process (5); UDP-D-xylose metabolic process (1); GDP-L-fucose metabolic process (2); UDP-glucuronate metabolic process (1)
